# heart block

Organism: Mus musculus
Source: Mouse Genome Informatics, Mammalian Phenotype annotations of single-gene genotypes

a partial or complete obstruction of the propogation of electric impulses through the impulse conduction system of the heart

Genes whose perturbation gives this phenotype (7):
- Cacna1d (calcium channel, voltage-dependent, L type, alpha 1D subunit): Cacna1d<tm1Jst>/Cacna1d<tm1Jst> PMID:26831068
- Dmpk (dystrophia myotonica-protein kinase): Dmpk<tm1Rdd>/Dmpk<+> PMID:10021468
- Sh3tc2 (SH3 domain and tetratricopeptide repeats 2): Sh3tc2<m1J>/Sh3tc2<m1J> PMID:28355569
- Nkx2-5 (NK2 homeobox 5): Nkx2-5<tm2Siz>/Nkx2-5<+> PMID:15085192
- Gjc1 (gap junction protein, gamma 1): Gjc1<tm1.1Kni>/Gjc1<tm1.1Kni> PMID:10903175; Gjc1<tm1Kni>/Gjc1<tm1Kni> PMID:10903175
- Rxra (retinoid X receptor alpha): Rxra<tm1Rev>/Rxra<tm1Rev> PMID:7638202
- Nrcam (neuronal cell adhesion molecule): Nrcam<m1J>/Nrcam<m1J> PMID:28355569

Further genes annotated to more specific terms (91):
Chchd10 Hif1an Gatm Nalf1 Lamp2 Gja5 Scn1a Klf16 Syne1 Cap2 Rras Fnip1 Eva1a Ryr2 Ing5 Tcea2 Fbrsl1 Ctsl Dusp11 Park7 Rbm20 Vegfa Lmna Sp4 Des
Akap10 Tbx5 Mypn Mir1a-2 Npy2r Foxo3 Nos1ap Slc30a5 Gde1 Svep1 Lep Erbb2 Ldb3 Kcna1 Srsf5 Mir208a Idua Scn5a Gja1 Pierce2 Lemd2 Homer2 Rangrf Fbxo42 Mecp2
Hcn1 Gsk3a Il25 Senp2 Usp35 Gria2 Irx3 Tbx3 Esrrg Dmd Pcdhb9 Vcl Setd2 Ino80 Fam13b Trmt1 Mxd4 Hopx Nsun5 Dsg2 Cpd Slc41a2 Xirp2 Smim20 Pitx2
Pcm1 Zfp280d Chrdl1 Ntf5 Mto1 Dsp Gba1 Calm1 Mylk3 Kcnq1 Scube3 Thra Epha3 Asxl2 Plce1 Psd3

Identifier: MP:0010559
Synonyms: cardiac block; cardiac conduction block
Parent terms: is a abnormal impulse conducting system conduction
Child terms with annotated genes: atrioventricular block (27); sinoatrial block (7); intraventricular block (74)
